LINC01138 (Homo sapiens): relations recorded in MSigDB transcription factor motif sets

LINC01138 has its expression controlled by E2F1; ELK1; ETS2; FOXA2; FOXL1; HNF1A; LEF1; MIF; PITX2; POU2F1; REL; RELA; REPIN1; RFX1; SMAD1; SMAD4; SP1; SPI1; STAT1; STAT2; STAT5A; TFAP4; UBP1; ZBTB18; ZEB1.